microRNA set: Ceacam1
Species: Mus musculus
Database: miEAA, miRTarBase mature

microRNAs (21):
mmu-miR-466l-5p, mmu-miR-344d-3p, mmu-miR-511-3p, mmu-miR-410-3p, mmu-miR-467h, mmu-miR-466j, mmu-miR-344e-3p, mmu-miR-466i-5p, mmu-miR-466n-5p, mmu-miR-466k, mmu-miR-669m-5p, mmu-miR-467e-5p, mmu-miR-466f, mmu-miR-466f-5p, mmu-miR-677-5p, mmu-miR-374b-5p, mmu-miR-466m-5p, mmu-miR-369-3p, mmu-miR-374c-5p, mmu-miR-466d-5p, mmu-miR-466h-5p
